Organism: Caenorhabditis elegans
Source: Alliance of Genome Resources curated wild-type expression

Genes expressed here (6):
- vpr-1 (Major sperm protein): (Nematoda Life Stage, in situ reporter) PMID:33160939
- rpl-11.2 (Large ribosomal subunit protein uL5B): (Nematoda Life Stage, RNA in situ) PMID:27602485
- ztf-7 (Zinc finger protein ztf-7): (L4 larva Ce, in situ reporter) PMID:22901814
- sygl-1 (Ecdysone-induced protein 74EF): (Nematoda Life Stage, RNA in situ) PMID:27602485
- cutl-10 (ZP domain-containing protein): (Nematoda Life Stage, RNA in situ) PMID:27602485
- puf-8 (PUM-HD domain-containing protein): (Nematoda Life Stage, in situ reporter) PMID:23050230

Further genes annotated to more specific terms (203):
aak-2, agr-1, air-1, alg-1, ampd-1, ant-1.1, arf-1, ari-1.1, B0507.1, baz-2, blmp-1, C23H4.6, cacn-1, cca-1, cdh-4, ced-10, ced-5, cfim-2, cgef-1, chn-1, cki-1, coh-1, crml-1, csk-1, cye-1,
D2045.9, daf-1, daf-12, daf-15, daf-3, daf-5, daf-8, ddx-17, dgn-1, din-1, dre-1, dsh-2, ect-2, egl-36, egrh-1, elt-3, enol-1, ephx-1, erd-2.1, ergi-2, evl-20, exc-6, exc-9, F08D12.7, F08G12.1,
F33H2.3, F53E4.1, fax-1, fli-1, frm-4, gem-1, gid-1, glb-12, gly-18, gpa-15, him-4, hlh-12, hlh-2, hsp-4, hst-2, ife-4, imph-1, inx-19, isp-1, K10C3.4, kcc-1, kcc-2, klp-20, lag-2, lat-1,
let-2, let-418, let-60, let-7, lin-12, lin-13, lin-25, lin-4, lnkn-1, lrk-1, lsm-6, madf-11, mai-2, mboa-7, mct-6, mett-10, mig-2, mig-22, mig-5, mig-6, mir-237, mir-240, mir-241, mir-243, mir-246,
mir-247, mir-259, mir-359, mir-53, mir-71, mir-785, mir-786, mir-797, mir-80, mir-83, mir-84, moc-1, mtm-1, nab-1, nduf-9, nhr-112, nhr-20, nid-1, nmy-2, nonu-1, ntfc-1, ntl-2.1, ost-1, otub-1, pak-1,
pars-2, pat-2, pat-4, pcm-1, pde-2, pdhb-1, pha-4, pink-1, pix-1, ppk-1, ppk-2, pptr-1, pqbp-1.1, pxf-1, R02E4.1, R07E5.7, R12E2.13, rab-1, rack-1, rer-1, rnf-121, rpl-24, rpl-32, rpl-34, rpm-1,
rsp-8, sel-10, sel-9, set-2, seu-1, sex-1, sftb-2, siah-1, smo-1, smp-1, snb-1, snr-5, sqv-7, src-1, stn-1, sys-1, T10B11.6, T24H10.1, tag-77, tat-3, tbc-11, tbc-3, ten-1, tmed-10, trak-1,
tre-2, ttc-7, uaf-2, ubq-2, unc-40, unc-5, unc-50, unc-53, unc-59, unc-61, unc-64, unc-73, unc-80, vab-3, vig-1, vps-37, vps-52, W01A11.1, W08F4.3, wdr-23, wdr-5.1, wrk-1, wrt-3, xnp-1, Y41D4A.4,
Y54F10AL.1, zfp-2, ztf-16

Structure: posterior gonad arm
Posterior lobe of the bi-lobbed hermaphrodite gonad.
Identifier: WBbt:0005466
Parent terms: is a gonad arm; part of hermaphrodite gonad
Child terms with annotated genes: posterior distal tip cell (194); posterior spermathecal-uterine junction (11); posterior gonadal sheath cell (2)
